Noval lymphangioleiomyomatosis cell, Lung, Lymphangioleiomyomatosis
Homo sapiens, CellMarker 2.0

Papers: Single-Cell Transcriptomic Analysis Identifies a Unique Pulmonary Lymphangioleiomyomatosis Cell. American journal of respiratory and critical care medicine 2020 (PMID 32603599)
Tissue: Lung
Condition: Lymphangioleiomyomatosis

Marker genes (2):
- KCNAB1 (potassium voltage-gated channel subfamily A regulatory beta subunit 1): experiment (PMID 32603599)
- PALLD (palladin, cytoskeletal associated protein): experiment (PMID 32603599)
